Compound: PD180710
Species: Homo sapiens
Database: Probes & Drugs

Targets (6):
- PARP1 (poly(ADP-ribose) polymerase 1): biochemical pActivity 4.6
- PARP2 (poly(ADP-ribose) polymerase 2): biochemical pActivity 4.56
- MAOA (monoamine oxidase A): biochemical pActivity 5.48
- TNKS (tankyrase): biochemical pActivity 7.3
- TNKS2 (tankyrase 2): biochemical pActivity 5.96
- MAOB (monoamine oxidase B): biochemical pActivity 6.0; cellular pActivity 5.62
